microRNA set: tyrosine 3-monooxygenase activator activity (GO:0036470)
Species: Homo sapiens
Database: miEAA, GO Annotations indirect mature

microRNAs (12):
- hsa-miR-135b-3p
- hsa-miR-203a-3p
- hsa-miR-222-3p
- hsa-miR-26b-5p
- hsa-miR-3674
- hsa-miR-3929
- hsa-miR-4438
- hsa-miR-4478
- hsa-miR-5680
- hsa-miR-6806-5p
- hsa-miR-92a-3p
- hsa-miR-92b-3p
